Gene set: Neurocutaneous Syndromes
Species: Homo sapiens
Database: Harmonizome dataset DisGeNET Gene-Disease Associations
Link: https://www.disgenet.org/browser/0/1/0/C0265316
Set type: disease
Association: gene-disease associations curated from genetic association studies
Measurement: genetic association by data aggregation from genome-wide association and other genetic association studies

Genes (28):
ABCA4, AKT1, ALDH18A1, ALDH3A2, AP1S1, CSF2, GNA11, GNAQ, HRAS, IKBKG, KRIT1, LAMC2, MEF2C, MTOR, NF1, PIGL, PIK3CA, PIK3CB, PIK3CD, PIK3CG, POSTN, RASA1, RHOA, SNAP29, TSC1,
TSC2, VHL, WT1
